4-hydroxybenzoate polyprenyltransferase activity
Arabidopsis thaliana, Gene Ontology annotations

Catalysis of the reaction: 4-hydroxybenzoate + an all-trans-polyprenyl diphosphate = a 4-hydroxy-3-all-trans-polyprenylbenzoate + diphosphate.

Identifier: GO:0008412
Synonyms: 4-HB polyprenyltransferase activity; para-hydroxybenzoate transferase activity; para-hydroxybenzoate-polyprenyl diphosphate transferase activity; para-hydroxybenzoate:polyprenyltransferase activity; PHB polyprenyl diphosphate transferase activity
Parent terms: is a prenyltransferase activity
Aspect: molecular function
Evidence codes: IBA biological aspect of ancestor; IEA electronic annotation; IGI genetic interaction

Genes annotated directly (1):
- PPT1 (polyprenyltransferase 1): enables, IGI with SGD:S000005324 PMID:15604701; IEA; IBA
